# increased fetal derived definitive erythrocyte cell number

Organism: Mus musculus
Source: Mouse Genome Informatics, Mammalian Phenotype annotations of single-gene genotypes

increased number of fetal liver derived enucleated erythrocytes, which mature in macrophage islands within the liver, enucleate, and then enter the bloodstream; these resemble adult erythrocytes in that they are small (3- to 6- times smaller than primitive erythrocytes) and produce adult hemoglobins

Genes whose perturbation gives this phenotype (1):
- Ttc7 (tetratricopeptide repeat domain 7): Ttc7<fsn-Jic>/Ttc7<fsn-Jic> PMID:16093647

Identifier: MP:0011242
Synonyms: increased foetal derived definitive erythrocyte cell number
Parent terms: is a increased erythrocyte cell number; is a abnormal fetal derived definitive erythrocyte cell number
